Organism: Homo sapiens
Source: Harmonizome
Gene-disease associations sourced from curated repositories, GWAS catalogues, animal models and the scientific literature

## Folliculosebaceous Cystic Hamartoma
Genes: ADGRV1

## Influenza B
Genes: RIGI, IFNA1, IFNA13, PLAAT4, ROBO3

## Factor Ix Deficiency Disease
Genes: F9

## Abnormality Of The Cochlear Nerve
Genes: OTOF

## Cone-Shaped Epiphysis
Cone-shaped epiphyses (also known as coned epiphyses) are epiphyses that invaginate into cupped metaphyses. That is, the epiphysis has a cone-shaped distal extension resulting from increased growth of the central portion of the epiphysis relative to its periphery. (Human Phenotype Ontology, HP_0010579)
Genes: BGN, IHH, TRPS1

## Hallux Valgus Interphalangeus
Genes: HOXA13

## Cerebellar Agenesis
Genes: PTF1A, TUBA1A

## Recurrent Bacterial Pneumonia
Genes: STAT3

## Vitreoretinopathy With Phalangeal Epiphyseal Dysplasia
Genes: COL2A1

## Gammopathy
Genes: KIT

## Polymorphic Reticulosis
Genes: HLA-A, IL6, NCAM1, SPN

## Gangliosidosis Gm3
Genes: GLB1, TMPPE

## Consecutive Exotropia
Genes: ELOVL6, FANCE

## Hallux Rigidus
Genes: SLC40A1

## Malignant Tumor Of Lateral Wall Of Nasopharynx
Genes: MUC5B

## Perifollicular Hyperkeratosis
Genes: HLA-DRA, KRT81, KRT83, KRT86

## Carcinoma, Adrenocortical, Androgen-Secreting
Genes: CYP21A2

## Failure Of Tooth Eruption
inability of the teeth to grow into the oral cavity (Mammalian Phenotype Ontology, MP_0000121)
Genes: KMT2C, PTH1R

## Congenital Urethral Valve
Genes: DACT1, HPSE2, IGF2, SALL1

## Curved Distal Phalanges Of The Hand
Genes: LRP4, SOST

## Intrahepatic Cholestasis With Episodic Jaundice
Genes: ATP8B1

## Acute Suppurative Appendicitis
Genes: TLR4

## Allergic Fungal Sinusitis
Genes: CTSB, HLA-DQB1, SFTPD

## Acampomelic Campomelic Dysplasia
Genes: CD6, RUNX2, SOX9

## Hypothalamic Obesity
Genes: CNR1, GCG, HSD11B1, MC4R, METAP2

## Pseudoangiomatous Stromal Hyperplasia
Genes: ERG, FOLH1, IL17A, TNF

## Primary Adenocarcinoma Of Colon
Genes: BCL10, BCL2, BCL2L1

## Benign Familial Mesial Temporal Lobe Epilepsy
Genes: CPA6

## Cryoglobulinemic Vasculitis
Genes: IFNL3, KRT20, MS4A1, RTEL1, TSLP

## Kidney Infection Acute
Genes: PADI4


Collection: DisGeNET Gene-Disease Associations
